# ZNF397 (zinc finger protein 397)

Organism: Homo sapiens
Source: ChEA3 tissue library, skin
Content: genes co-expressed with the factor in samples of this tissue

Co-expressed genes (300):
CNR2 RSKR PDE11A PCDHB1 TRIM72 LLNLF-187D8.1 IDO2 ZNF268 MS4A10 MOGAT3 HIF3A ZNF333 ZNF320 ZNF891 XKR4 CNDP1 GDPGP1 SLC29A4 TFAP4 LRRC74B CACNA1A PGBD4 RP1-34L19.1 PLCE1 KB-1980E6.2
TRIM41 ZNF483 ZNF70 ANKS4B ZNF506 SUZ12P1 RP11-484L7.1 RP11-44M6.3 GPR83 HNRNPA1P54 SFI1 BTBD7P1 CACNA1D SHOX SSTR2 GPLD1 AMER3 CSF2RA TPH1 U2AF1L4 MIR9-1HG RNFT2 OR7D2 ZBTB8B ZNF527
KCNMB1 GPALPP1 RP11-111M22.2 DDX25 RP5-994D16.11 AFMID MMACHC PCNX2 ALG14 MYH7B ZNF26 RP11-354K4.1 DNASE1 KLHL30 CRB1 H2BC26 SLC26A4 RPS2P45 CCNB3P1 TIPE1 KLLN PPIL6 PEAK3 EFCAB11 SLC2A4
CD3G RP11-503N18.5 SULT1C2 USHBP1 FFAR2 ARID3A NIFKP4 HNF1B ZNF66 IBA57 LRRC37A ZNF99 ZNF200 SULT1A1 STK31 SLC60A2P1 MYO3B CCL16 RP4-569D19.5 C16orf54 MARVELD3 GCM1 CTC1 SYT12 ZNF578
RHD SCUBE1 INTS6 SIGLEC10 TBR1 CHST12 CDKL1 ZNF554 LRRC4C SCRG1 SLC3A1 RUNDC3A DPP6 MAP3K15 NEK5 NOL4 CACNA1E PPARA HTATSF1P1 NKAP SPATA4 PIAS2 HCAR1 PPM1N AP3B2
HMGN1P14 RP11-15G8.1 ZSWIM1 TRIM73 RP11-507M3.1 AICDA ZBTB20 ZNF713 RBM20 NUGGC ZBTB8A HINT3 SPIRE2 RP11-350G24.2 RSRC1 SIX3 FAM110D CDKL5 PAK5 CCNC FGF12 PKD2L2 DRAXIN RPLP0P2 SLC25A48
RP5-928E24.4 NPFFR1 SLC35E2A RPS3AP46 SYCP3 KIAA1210 PTGIR ZNF774 GTF2IRD2 GS1-466O4.3 OPRK1 MTCO1P35 PRORSD1P RP5-837O21.8 GS1-466O4.5 PPIAL4G MAPKAPK5 CEBPZOS AC083899.1 IMPG2 GSG1 RP4-562D20.2 RPGRIP1 RP11-1081L13.5 TLCD2
ZNF766 MTND5P22 EFR3B GPR35 RP11-111A24.1 CRPPA PLEKHD1 CTD-3093M3.1 RP11-429G17.2 RP11-192I24.1 IGHVIII-47-1 MTND3P20 CFAP157 LLNLF-191E4.2 CROCCP3 BTG4P1 RP11-1118M6.2 RP11-475F14.1 LSM1P2 ARHGAP44 PTGES3L IGLVIV-53 RP1-207H1.2 TRAPPC2P8 IGHV3-50
RP11-317O24.3 H2ACP1 MRPS18BP1 FER1L5 AC008686.1 AL133475.1 RP11-856M7.7 AC097463.2 RP11-5C23.4 RP11-44I10.5 CDY19P RP11-586K12.7 RP11-483E23.5 WI2-2221J1.1 CTC-281M20.3 RND1 RP11-651H2.1 CH17-223I5.10 RP11-56L13.6 UBDP1 IGHD3-22 TSPY23P CTB-83J4.3 AC005176.3 LA16C-60G3.5
IGKV3-34 RP11-541G7.4 RP11-373F14.2 KRTAP9-10P PRAMEF29P RP11-284H12.1 RP4-608O15.4 XXBAC-B33L19.10 RP11-269M20.2 RP11-598G2.1 RP11-578F21.13 RP6-14C6.3 USP9YP23 RP11-139F9.1 AC007967.2 NENFP3 USP9YP18 TSPY24P HES7 TRDJ1 AC009892.2 MRPS16P3 IGHVIII-25-1 AC137527.2 RP11-536C10.22
IGLVI-42 RP11-5K16.3 IGHV8-51-1 IGLV3-31 AC005176.1 IGHVIII-67-3 RP11-147B8.2 RP11-144A16.5 ZNF570 AC098784.1 RP11-726G23.8 ELOCP12 ELOCP6 GNG5P1 TSPY14P AC137675.1 RP11-762J3.1 RAB9AP5 LL22NC03-84E4.8 RP4-655C5.7 RP1-81D8.6 GU182353.5 RP11-32D4.1 AC006445.1 RP11-363E6.1
LA16C-2F2.5 RP11-27G13.5 RPS28P1 CTD-3216D2.4 RP11-272G22.1 HAUS8P1 LL22NC03-102D1.16 SLC25A1P2 RP11-536C10.17 RP11-296L20.1 CRYGGP RP11-413N13.1 GU182338.2 IGHVIII-5-1 DNAJC19P2 USP9YP33 RP11-373F14.1 USP9YP16 ELOCP10 ELOCP34 LA16C-4G1.4 IGHVIII-26-1 RP11-586K12.5 RP11-370P15.1 PIGX
